GOMF_NEUROTROPHIN_RECEPTOR_ACTIVITY
Mus musculus, MSigDB 2026.2.Mm, GO molecular function

neurotrophin receptor activity

Exact source: GO:0005030

Members (5):
Gfra1, Ntrk1, Ntrk2, Ntrk3, Sort1
